proteasome core complex assembly
Homo sapiens, Gene Ontology annotations

The aggregation, arrangement and bonding together of a mature, active 20S proteasome core particle complex that does not contain any regulatory particles.

Identifier: GO:0080129
Synonyms: 20S proteasome assembly
Parent terms: is a proteasome assembly
Aspect: biological process
Evidence codes: IBA biological aspect of ancestor; IDA direct assay; NAS non-traceable author statement

Genes annotated directly (4):
- PSMG4 (proteasome assembly chaperone 4): involved in, NAS PMID:30133132
- PSMG1 (proteasome assembly chaperone 1): involved in, IDA PMID:16251969; IBA
- PSMG2 (proteasome assembly chaperone 2): involved in, IDA PMID:16251969
- PSMG3 (proteasome assembly chaperone 3): involved in, NAS PMID:30133132

Complexes and other annotated entities (2):
- PSMG1-PSMG2 proteasomal chaperone complex: involved in, IDA PMID:16251969
- PSMG3-PSMG4 proteasomal chaperone complex: involved in, NAS PMID:30133132
